Organism: Xenopus tropicalis
Source: Gene Ontology annotations
Aspect: cellular component
Evidence codes: IBA biological aspect of ancestor; ISS sequence or structural similarity

Genes annotated directly (3):
- rpa2: part of, ISS
- rpa1: part of, ISS
- rpa3: part of, IBA

GO term: DNA replication factor A complex
A conserved heterotrimeric complex that binds nonspecifically to single-stranded DNA and is required for multiple processes in eukaryotic DNA metabolism, including DNA replication, DNA repair, and recombination. In all eukaryotic organisms examined the complex is composed of subunits of approximately 70, 30, and 14 kDa.
Identifier: GO:0005662
Synonyms: replication protein A; RPA
Parent terms: is a nuclear protein-containing complex; part of nuclear replisome
